Organism: Pseudomonas aeruginosa PAO1
Source: Gene Ontology annotations
Aspect: molecular function
Evidence codes: IBA biological aspect of ancestor; IEA electronic annotation

Genes annotated directly (1):
- gltS: enables, IEA; IBA

GO term: glutamate:sodium symporter activity
Enables the transfer of a solute or solutes from one side of a membrane to the other according to the reaction: glutamate(out) + Na+(out) = glutamate(in) + Na+(in).
Identifier: GO:0015501
Synonyms: sodium/excitatory glutamate symporter activity
Parent terms: is a amino acid:sodium symporter activity; is a sodium:dicarboxylate symporter activity
